Organism: Homo sapiens
Source: DSigDB
Evidence: PubChem bioassay activity

Targets (3):
- DRD2 (dopamine receptor D2)
- EHMT2 (euchromatic histone lysine methyltransferase 2): Potency 25.1189 uM
- DRD3 (dopamine receptor D3)

Compound: CGP 20712A methanesulfonate
